MTF2
Homo sapiens, miEAA, miRTarBase mature

microRNAs (51):
hsa-miR-10a-5p hsa-miR-1236-3p hsa-miR-183-5p hsa-miR-19a-3p hsa-miR-2054 hsa-miR-24-3p hsa-miR-30a-5p hsa-miR-30b-5p hsa-miR-30c-5p hsa-miR-30d-5p hsa-miR-30e-5p hsa-miR-3163 hsa-miR-3165 hsa-miR-33a-3p hsa-miR-340-5p hsa-miR-3613-5p hsa-miR-3660 hsa-miR-3689d hsa-miR-374a-5p hsa-miR-409-3p hsa-miR-4526 hsa-miR-4753-3p hsa-miR-4768-5p hsa-miR-485-3p hsa-miR-539-3p
hsa-miR-548ac hsa-miR-548ae-3p hsa-miR-548ah-3p hsa-miR-548aj-3p hsa-miR-548am-3p hsa-miR-548ao-5p hsa-miR-548aq-3p hsa-miR-548ax hsa-miR-548bb-3p hsa-miR-548d-3p hsa-miR-548h-3p hsa-miR-548j-3p hsa-miR-548x-3p hsa-miR-548z hsa-miR-642a-3p hsa-miR-642b-3p hsa-miR-6515-3p hsa-miR-6719-3p hsa-miR-6730-3p hsa-miR-6809-3p hsa-miR-6833-3p hsa-miR-6851-5p hsa-miR-6880-5p hsa-miR-7847-3p hsa-miR-8071
hsa-miR-98-5p
